# GOBP_CATECHOLAMINE_SECRETION

Organism: Mus musculus
Source: MSigDB 2026.2.Mm, GO biological process

catecholamine secretion

Members (73):
Abat, Adora2a, Adora2b, Adora3, Adra2a, Adra2c, Agt, Agtr2, Cadps, Cartpt, Chga, Chrm5, Chrna4, Chrna6, Chrna7, Chrnb2, Cnr1, Comt, Crh, Crhr1, Crhr2, Cxcl12, Drd2, Drd3, Dtnbp1,
Entpd1, Gabbr1, Gck, Ghsr, Gnat1, Grk2, Grm2, Grm5, Hc, Hrh3, Htr1b, Htr2a, Htr6, Kcna2, Kcnb1, Kpna4, Ly6e, Myo5a, Nisch, Oprk1, Oprl1, Oxt, Oxtr, P2ry1, P2ry12,
Pcp4, Pink1, Plcd1, Pnoc, Prkcb, Ptger3, Ptgs1, Rab3a, Rtn4, Sdhd, Slc18a1, Slc18a2, Snca, Sncg, Stx1a, Syt1, Syt11, Syt4, Syt7, Tgm2, Vip, Xlr4a, Xlr4b

Exact source: GO:0050432
